Autophagy-specific phosphatidylinositol 3-kinase complex (ATG-PI3K)
Drosophila melanogaster, FlyBase gene groups

Identifier: FBgg0000217
Parent terms: subgroup of Autophagy-related complexes (ATG-CPX)

Members (4):
- Atg14 (Autophagy-related 14)
- Atg6 (Autophagy-related 6)
- Pi3K59F (Phosphatidylinositol 3-kinase 59F)
- Vps15 (Vacuolar protein sorting 15)
